Organism: Saccharomyces cerevisiae
Source: YeastEnrichr library GO Biological Process 2018
Set type: genes annotated to a Gene Ontology biological process

Genes (66):
APL2, APL4, APL5, APL6, APM1, APM2, APM3, APS1, APS3, ARF1, ARF2, AVL9, BCH1, BCH2, BUD7, CDC28, CHC1, CHS5, CHS6, CSR1, DOP1, DRS2, DSS4, ELO3, ENT3,
ENT5, EXO70, EXO84, GGA1, GGA2, KES1, MON2, MUK1, PEP3, PEP5, PEP7, RCY1, RSN1, SEC10, SEC14, SEC15, SEC3, SEC4, SEC5, SEC6, SEC8, SNC1, SNC2, SRO7, SSO2,
SYN8, SYS1, TLG2, VAM3, VPS16, VPS21, VPS45, VPS52, VPS53, VPS54, VPS9, VTH1, VTH2, VTI1, YPT52, YPT53

Gene list: post-Golgi vesicle-mediated transport (GO:0006892)
